Organism: Homo sapiens
Source: ChEA3 tissue library, all tissues
Content: genes co-expressed with the factor in samples of this tissue

Co-expressed genes (300):
SCRIB, CPSF1, MAF1, ZC3H3, INTS1, SCAF1, REXO1, ANAPC2, ZNF865, KLF16, CDC37, GPAA1, SLC2A4RG, LMF2, SF3A2, SLC52A2, TRABD, TMEM259, BAG6, CYC1, FBXL6, PKN1, IRAK1, AKT1S1, NELFB,
SYMPK, ADAM15, GNB2, CLUH, PPP1R16A, HGS, RAB1B, ERF, SLC4A2, RPS6KA4, CENPB, EEF1D, SBF1, SMG5, XAB2, DCAF15, NCLN, CLPTM1, SLC38A10, POLRMT, GIPC1, SDF4, MIB2, INPPL1, RALY,
ZNF598, NACC1, PIEZO1, ATXN2L, RAVER1, CPTP, DVL1, PTBP1, PPP6R1, DDX54, DPP7, RBM42, PRKCSH, CAPN15, CHERP, NCOR2, FASTK, DNM2, STRN4, CIC, U2AF2, TAOK2, AKT1, PTPA, ZNF316,
MAFK, NDOR1, BSG, MEN1, MROH1, TRAF7, OGFR, GRINA, RAB5C, PRRC2A, ACTN4, INF2, VARS1, RPL8, TMEM250, MOGS, CIZ1, PCNX3, FLII, BTBD2, ADRM1, CLASRP, PPP1R12C, FBXL19, ARFGAP1,
FBXW5, MAZ, ATP13A1, PPP1R14B, ATAD3A, LRFN4, CAPNS1, TRIM28, CAPN1, PHRF1, SART1, PRR12, ZDHHC8, CFL1, PSMD3, OPLAH, UPF1, MAP2K2, CNOT3, INO80E, CLCN7, RUSF1, IRF2BP1, STUB1, PTGES2,
RNH1, NUCB1, TAF1C, MRPL4, GPS1, LONP1, ARAF, MTA1, CEP170B, ZNF787, ESRRA, RHOT2, ZMIZ2, PNPLA6, SZRD1, GANAB, SF3B2, SLC25A10, SEPTIN9, POLD1, CARM1, PTPN23, SACK1H, ARL6IP4, GAK,
SHARPIN, LRRC14, GSDMD, HNRNPUL1, APH1A, EML3, CCDC85B, FBRS, PLXNB2, USF2, SMARCD2, SCYL1, FBRSL1, WDR24, KHSRP, PARP10, ABHD17A, DAPK3, TOMM40, RPUSD1, EIF5A, VPS51, PFKL, PRPF19, CDK16,
LZTS2, RAB35, SREBF1, MGAT4B, PES1, REPIN1, DUS1L, CDC42EP1, DHX37, ZNF768, CORO1B, BCL9L, TNRC18, SUPT5H, TMED9, MAP3K6, EIF4H, TMEM109, FAAP100, HMG20B, MYBBP1A, FPGS, SBNO2, RANGAP1, TELO2,
SLC75A1, PGP, LMNA, SMPD4, SGTA, EPN1, CTDNEP1, TMUB1, UBA1, EIF4G1, HDAC10, RNF126, EIF3B, TMEM129, AP3D1, CHMP1A, MED25, MBD3, BCAR1, SH3GL1, KLC2, AP5Z1, GAA, SNRNP70, GATAD2A,
PRCC, SH3GLB2, SSH3, TMEM184B, AMDHD2, PIK3R2, AP1B1, TRMT2A, WDR81, TAF6, DRAP1, RHPN1, MAP3K11, NEURL4, SENP3, SIN3B, CDC34, ATN1, SRRT, SMTN, USP5, PLEKHM2, MLLT1, SYNGR2, HNRNPL,
MINK1, PXN, IDUA, GAS2L1, GFUS, CSNK1G2, MAN1B1, MED15, HDAC7, MAP2K7, KMT2B, SKIC2, SEC61A1, CD151, LRRC59, ZFTRAF1, ACADVL, USP19, ZYX, LRP5, MXD4, SORBS3, IMPDH1, WIZ, PPP4C,
HGH1, ANXA11, AKAP8L, KLHL17, TYK2, ANKRD52, NIBAN2, DYNC2I2, CCAR2, RNF40, MAPKAPK2, NOP53, RAI1, KDM5C, SETD1A, SRM, THEM6, PDLIM7, DGKZ, TBC1D9B, KIFC2, MYO1C, TLE5, OGDH, PKD1P1

Transcription factor: HSF1 (heat shock transcription factor 1)
